# PMC6756037-41375 2019 392 MOESM14 ESM.xlsx-UP In PB-Unnamed 2

Organism: Homo sapiens
Source: Enrichr library Rummagene signatures
Set type: gene sets mined from supplementary tables of open-access papers
Resource: https://rummagene.com/

Labelled up (287):
A2M ACP2 ACP3 ACVR1B ADCY9 ADM AEBP1 AKAP5 ALDH2 ALOX5AP AMOTL1 ANK3 ANXA1 APBB1 APCDD1 APOD APOE APOL1 APOL2 APP ARHGEF11 ARHGEF17 ASAP3 ATP10B ATP2B4
ATP8A2 ATXN1 AUTS2 BAIAP3 BEX3 BMI1 BMPR2 BTG2 C4A C4B C4B_2 CA2 CADM1 CADPS CALCOCO1 CALCRL CAND2 CARD6 CAV2 CCDC88A CCR1 CD1D CD274 CD276 CDC42BPA
CEBPD CECR2 CFI CLIP2 CLMN CLU COL1A2 COMMD3-BMI1 CST3 CST7 CTSW CTSZ CXXC4 DAB2 DAPK2 DBN1 DDIT4 DEPTOR DGAT2 DISC1 DMD DSP DST DUSP26 DYNC2H1
DYRK3 EFEMP1 EFHC1 EHF EIF5 ENAH ENC1 ENPP2 EPB41L5 EPHB2 EREG ERRFI1 ESR2 EXOC6B F5 FCGRT FEZ1 FILIP1L FNDC3B FOXP2 FRK FRMD6 FRZB FUCA1 FZD3
G0S2 GADD45A GADD45G GAP43 GBP5 GCNT1 GDF11 GMPR GREM1 GSN GZMA GZMB GZMH H2AC4 H2AC8 HBB HBD HEY2 HGF HIVEP3 HMX2 HOXB2 HOXB3 HOXB4 HSPB1
ID3 IGF1R IGFBP7 IKZF2 IL10 IL12A IL15 IL4R IL6ST ILDR2 IRAK3 JAM3 KCNA2 KDM5B KIF19 KIF5C KIT KLF15 LAG3 LAMC1 LMTK3 LRP1 LRP6 LRRK2 LTBP3
MAGI3 MAML2 MAPKAPK2 MAPRE3 MCF2L MED12L MET METRNL MIB1 MME MOV10 MUC20 MX1 MX2 MXD4 MXI1 MYO1B MYO5B MYO6 MYRIP NAV1 NCALD NDRG2 NEB NECTIN3
NEO1 NFIC NHERF2 NLGN4X NLGN4Y NOD2 NOTCH2 NR1D1 NRIP1 NYNRIN OSBPL5 P2RX1 P2RY6 PAIP2B PAK1 PALLD PAM PDGFRB PFN2 PHACTR2 PHLDA1 PIK3CA PKP2 PLAG1 PLAGL1
PLCB2 PLK2 PLOD2 PLPP7 PLSCR1 PLXNA2 PLXNB1 PM20D1 POPDC1 PPP4R4 PRF1 PRKACB PRKCA PTGS1 RAB11FIP5 RAB26 RAB3B RANBP2 RAPGEF4 RBFOX2 RBMS2 RGS20 RHOBTB3 RORA RUNX1
SATB1 SCIN SERPINA11 SERPINE1 SERPINE2 SHOX2 SHROOM3 SLC1A1 SLC22A5 SLC2A5 SLC30A4 SLC40A1 SLC7A8 SMPDL3B SNCA SNX33 SOCS3 SORL1 SOX5 SPAG4 SPARC SPINT2 SPOCK2 ST14 ST3GAL6
STARD13 STARD9 STAT1 STXBP6 SV2A SYNGR1 SYNPO SYTL2 TANC1 TCF12 TCN2 TENT5A TET1 TGFB2 TGIF1 THBS1 THRA TIMP1 TMEM163 TMEM45A TNFAIP2 TNFSF10 TNS3 TP53INP1 TP53INP2
TPM2 TRIM2 TRPS1 TSPAN1 UNC13B VANGL2 VWA5A WFDC2 WNT5B ZFYVE28 ZNF516 ZNF711

Study: PMC6756037
